Organism: Mus musculus
Source: Mouse Genome Informatics, Mammalian Phenotype annotations of single-gene genotypes

Genes whose perturbation gives this phenotype (8):
- Ccnf (cyclin F): Ccnf<tm1.1Sje>/Ccnf<tm1.1Sje> PMID:14993286
- Cdk13 (cyclin dependent kinase 13): Cdk13<tm1a(EUCOMM)Hmgu>/Cdk13<tm1a(EUCOMM)Hmgu> PMID:31440507
- Dlc1 (deleted in liver cancer 1): Dlc1<Gt(XE082)Byg>/Dlc1<Gt(XE082)Byg> PMID:20199662
- Eloa (elongin A): Eloa<tm1Aso>/Eloa<tm1Aso> PMID:17170753
- Ncoa6 (nuclear receptor coactivator 6): Ncoa6<tm1Pera>/Ncoa6<tm1Pera> PMID:12556486
- Pafah1b1 (platelet-activating factor acetylhydrolase, isoform 1b, subunit 1): Pafah1b1<tm1Or>/Pafah1b1<+> PMID:11344260; Pafah1b1<tm1Awb>/Pafah1b1<+> PMID:9697693
- Pex5 (peroxisomal biogenesis factor 5): Pex5<tm1Baes>/Pex5<tm1Baes> PMID:9288097
- Smg1 (SMG1 nonsense mediated mRNA decay associated PI3K related kinase): Smg1<Gt(RRT449)Byg>/Smg1<Gt(RRT449)Byg> PMID:20566848

Phenotype: delayed brain development
the delay or slower progress of the growth and differentiation of the brain
Identifier: MP:0001889
Synonyms: developmental retardation of the brain
Parent terms: is a abnormal brain development
